HSPA8 (Homo sapiens): relations recorded in curated interaction databases (part 2 of 3)

HSPA8 interacts with H1-5 (IntAct/BioGRID) [PMID 28514442]; H2AC11 (IntAct) [PMID 24463511]; H2AC13 (IntAct) [PMID 24463511]; H2AC15 (IntAct) [PMID 24463511]; H2AC16 (IntAct) [PMID 24463511]; H2AC17 (IntAct) [PMID 24463511]; H2AC4 (BioGRID) [PMID 32687490]; H2AC8 (BioGRID) [PMID 32687490]; H2AZ1 (IntAct/BioGRID) [PMID 24463511, 32687490]; H2BC10 (IntAct) [PMID 15047060]; H2BC4 (IntAct) [PMID 15047060]; H2BC6 (IntAct) [PMID 15047060]; H2BC7 (IntAct) [PMID 15047060]; H2BC8 (IntAct) [PMID 15047060]; H3-4 (BioGRID) [PMID 20953179]; H3-7 (IntAct/BioGRID) [PMID 28514442, 33961781]; H3C1 (BioGRID) [PMID 25330109]; H3C10 (BioGRID) [PMID 25330109]; H3C11 (BioGRID) [PMID 25330109]; H3C12 (BioGRID) [PMID 25330109]; H3C13 (BioGRID) [PMID 29104064]; H3C14 (BioGRID) [PMID 29104064]; H3C15 (BioGRID) [PMID 29104064]; H3C2 (BioGRID) [PMID 25330109]; H3C3 (BioGRID) [PMID 25330109].
HSPA8 interacts with H3C4 (BioGRID) [PMID 25330109]; H3C6 (BioGRID) [PMID 25330109]; H3C7 (BioGRID) [PMID 25330109]; H3C8 (BioGRID) [PMID 25330109]; H4C1 (BioGRID) [PMID 27248496, 30804502, 32687490]; H4C11 (BioGRID) [PMID 27248496, 30804502, 32687490]; H4C12 (BioGRID) [PMID 27248496, 30804502, 32687490]; H4C13 (BioGRID) [PMID 27248496, 30804502, 32687490]; H4C14 (BioGRID) [PMID 27248496, 30804502, 32687490]; H4C15 (BioGRID) [PMID 27248496, 30804502, 32687490]; H4C16 (BioGRID) [PMID 27248496, 30804502, 32687490]; H4C2 (BioGRID) [PMID 27248496, 30804502, 32687490]; H4C3 (BioGRID) [PMID 27248496, 30804502, 32687490]; H4C4 (BioGRID) [PMID 27248496, 30804502, 32687490]; H4C5 (BioGRID) [PMID 27248496, 30804502, 32687490]; H4C6 (BioGRID) [PMID 27248496, 30804502, 32687490]; H4C8 (BioGRID) [PMID 27248496, 30804502, 32687490]; H4C9 (BioGRID) [PMID 27248496, 30804502, 32687490]; HADHA (HPRD) [PMID 18332868]; HAGH (BioGRID) [PMID 32687490]; HAL (BioGRID) [PMID 32687490]; HAO2 (IntAct/BioGRID) [PMID 28514442, 33961781]; HARS1 (BioGRID) [PMID 35831314]; HAT1 (BioGRID) [PMID 32687490]; HAUS1 (BioGRID) [PMID 23443559].
HSPA8 interacts with HAUS2 (BioGRID) [PMID 23443559]; HAUS3 (IntAct/BioGRID) [PMID 29568061]; HAUS5 (IntAct/BioGRID) [PMID 29568061]; HBA1 (IntAct/BioGRID) [PMID 28514442, 33961781]; HBA2 (IntAct/BioGRID) [PMID 28514442, 33961781]; HBB (IntAct/BioGRID) [PMID 28514442, 33961781]; HCFC1 (BioGRID/HPRD) [PMID 12670868, 27684187, 35831314]; HCFC2 (IntAct/BioGRID) [PMID 28514442, 33961781]; HCK (IntAct/BioGRID) [PMID 31980649]; HDAC1 (IntAct/BioGRID/HPRD) [PMID 12670868, 31980649, 32687490, 35831314]; HDAC10 (BioGRID) [PMID 20032463]; HDAC2 (BioGRID/HPRD) [PMID 12670868, 30737378, 35831314]; HDAC3 (BioGRID/HPRD) [PMID 12502735]; HDAC4 (BioGRID) [PMID 27684187]; HDAC6 (BioGRID) [PMID 23703321, 26643866, 32687490, 33961781, 35676659]; HDGF (BioGRID) [PMID 32687490]; HDLBP (IntAct/BioGRID) [PMID 27684187, 28514442, 32687490, 33961781]; HEBP1 (BioGRID) [PMID 32687490]; HECTD2 (BioGRID) [PMID 33961781]; HEMGN (BioGRID) [PMID 24740910]; HERC5 (BioGRID) [PMID 16815975]; HEXIM1 (BioGRID/HPRD) [PMID 12670868, 29845934, 32687490]; HEY1 (BioGRID) [PMID 27129302, 33961781]; HEY2 (BioGRID) [PMID 33961781]; HGS (BioGRID) [PMID 19019082, 33961781].
HSPA8 interacts with HIBCH (BioGRID) [PMID 32687490]; HIF1A (BioGRID) [PMID 23457305, 23880665]; HIKESHI (IntAct) [PMID 22541429]; HIRA (BioGRID) [PMID 27217568]; HK1 (BioGRID) [PMID 32687490]; HLA-B (BioGRID) [PMID 32687490]; HLA-DRA (BioGRID) [PMID 20458337]; HLA-DRB1 (BioGRID) [PMID 20458337]; HLA-DRB3 (BioGRID) [PMID 20458337]; HLA-DRB4 (BioGRID) [PMID 20458337]; HLA-DRB5 (BioGRID) [PMID 20458337]; HLA-H (IntAct) [PMID 29764935]; HLTF (IntAct/BioGRID) [PMID 21988832]; HMCES (IntAct/BioGRID) [PMID 28514442, 33961781]; HMGA2 (BioGRID) [PMID 32687490]; HMGB1 (IntAct/BioGRID) [PMID 12517784, 29721183, 35831314]; HMGB2 (BioGRID) [PMID 35831314]; HMGB3 (BioGRID) [PMID 32687490]; HMGCS1 (BioGRID) [PMID 32687490]; HMGN2 (BioGRID) [PMID 32687490]; HMMR (BioGRID) [PMID 32687490]; HMOX1 (BioGRID) [PMID 32687490]; HNRNPA1 (IntAct/BioGRID) [PMID 15047060, 25324306, 32687490, 35831314]; HNRNPA2B1 (IntAct/BioGRID) [PMID 15047060, 32687490, 35831314]; HNRNPA3 (BioGRID) [PMID 22939629, 32687490].
HSPA8 interacts with HNRNPAB (BioGRID) [PMID 35831314]; HNRNPC (BioGRID) [PMID 35831314]; HNRNPD (IntAct/BioGRID/HPRD) [PMID 10205060, 15047060, 18573886, 26344197, 32687490, 35831314]; HNRNPF (BioGRID) [PMID 32687490, 35831314]; HNRNPH1 (IntAct) [PMID 15047060]; HNRNPH2 (BioGRID) [PMID 32687490]; HNRNPH3 (BioGRID) [PMID 32687490]; HNRNPL (BioGRID) [PMID 32687490, 35831314]; HNRNPM (BioGRID) [PMID 27684187]; HNRNPR (BioGRID) [PMID 35831314]; HNRNPU (BioGRID) [PMID 35831314]; HOOK3 (BioGRID) [PMID 32687490]; HP1BP3 (BioGRID) [PMID 32687490]; HPCAL1 (BioGRID) [PMID 11707406]; HPS6 (BioGRID) [PMID 33961781]; HSD17B4 (BioGRID) [PMID 32687490]; HSF1 (IntAct/BioGRID/HPRD) [PMID 7639722, 16293251, 28514442, 33961781, 35831314, 36339263]; HSF2 (IntAct/BioGRID) [PMID 28514442, 33961781]; HSP90AA1 (IntAct/BioGRID/HPRD) [PMID 9269769, 12670868, 15047060, 16049941, 19875381, 20039095 and 7 more]; HSP90AB1 (IntAct/BioGRID) [PMID 15047060, 25864199, 26344197, 29930177, 32687490, 35831314]; HSPA1A (BioGRID/HPRD) [PMID 10205060, 12670868, 22863883, 22939629, 25864199, 27684187 and 2 more]; HSPA1B (BioGRID/HPRD) [PMID 10205060, 12670868, 22863883, 22939629, 25864199, 27684187 and 2 more]; HSPA1L (IntAct/BioGRID/HPRD) [PMID 18332868, 29568061]; HSPA2 (IntAct/BioGRID) [PMID 22939629, 25036637, 28514442, 29568061, 31536960, 33961781]; HSPA4 (IntAct/BioGRID) [PMID 18408180, 22939629, 22990239, 25036637, 25864199, 26344197 and 7 more].
HSPA8 interacts with HSPA4L (IntAct/BioGRID) [PMID 25036637, 25864199, 26344197, 27684187, 29568061, 35271311]; HSPA5 (IntAct/BioGRID/HPRD) [PMID 18332868, 22939629, 25864199, 26344197, 26496610, 27684187 and 2 more]; HSPA6 (IntAct/BioGRID) [PMID 22863883, 29568061, 35831314]; HSPA7 (BioGRID) [PMID 22863883, 22939629, 25864199, 27684187, 32687490, 35831314]; HSPA9 (BioGRID) [PMID 25864199, 26344197, 27684187, 32687490, 35831314]; HSPB1 (BioGRID) [PMID 26344197, 32687490, 35831314]; HSPBP1 (IntAct/BioGRID/HPRD) [PMID 9830037, 15215316, 16169070, 16189514, 25036637, 25416956 and 6 more]; HSPD1 (IntAct/BioGRID) [PMID 15047060, 22939629, 25864199, 27684187, 35831314]; HSPH1 (IntAct/BioGRID/HPRD) [PMID 9675148, 25036637, 25864199, 26344197, 27684187, 29568061 and 2 more]; HTATSF1 (BioGRID) [PMID 32687490]; HTN3 (BioGRID) [PMID 26775844]; HTR1E (IntAct/BioGRID) [PMID 28514442]; HTT (IntAct/BioGRID) [PMID 12417652, 20026656, 25959826, 32814053]; HULC (BioGRID) [PMID 32572027]; HUS1B (BioGRID) [PMID 33961781]; HUWE1 (IntAct/BioGRID) [PMID 27684187, 29568061, 32687490]; HYOU1 (BioGRID) [PMID 25036637, 32687490]; HYPK (BioGRID) [PMID 23272104]; IARS1 (BioGRID) [PMID 27684187, 32687490, 35831314]; ID2 (BioGRID) [PMID 26735018]; IDE (BioGRID) [PMID 32687490]; IDH1 (BioGRID) [PMID 32687490]; IER2 (IntAct/BioGRID) [PMID 28514442]; IFI16 (BioGRID) [PMID 31665637]; IFI35 (BIND) [PMID 15643424].
HSPA8 interacts with IFIT1 (BioGRID) [PMID 32687490]; IFT56 (BioGRID) [PMID 33961781]; IFT70B (IntAct/BioGRID) [PMID 28514442, 33961781]; IGF1R (BioGRID) [PMID 27684187]; IGF2BP2 (BioGRID) [PMID 32687490]; IGF2R (BioGRID) [PMID 32687490]; IGLC2 (BioGRID) [PMID 32687490]; IKBIP (BioGRID) [PMID 32687490]; IKBKB (IntAct) [PMID 14743216]; IKBKE (IntAct/BioGRID) [PMID 14743216, 33961781]; IKBKG (IntAct) [PMID 14743216]; IKZF1 (BioGRID) [PMID 35583604]; IKZF3 (BioGRID) [PMID 35583604]; IL16 (BioGRID) [PMID 18097041]; IL17RC (IntAct/BioGRID) [PMID 28514442]; IL32 (BioGRID) [PMID 25178676]; ILF2 (BioGRID) [PMID 35831314]; ILF3 (BioGRID) [PMID 35831314]; ILK (IntAct/BioGRID) [PMID 28514442, 32687490, 33961781]; ILRUN (IntAct/BioGRID) [PMID 28514442, 33961781]; ILVBL (BioGRID) [PMID 32687490]; IMMT (BioGRID) [PMID 32687490]; IMPDH2 (BioGRID) [PMID 32687490]; INF2 (BioGRID) [PMID 32687490, 33961781]; INKA2 (BioGRID) [PMID 31081062].
HSPA8 interacts with INO80 (BioGRID) [PMID 33658435]; INPPL1 (BioGRID) [PMID 19380743]; INS (BioGRID) [PMID 29764935, 32457219]; INSIG1 (BioGRID) [PMID 32322062]; INSIG2 (BioGRID) [PMID 19815544, 32322062]; INTS15 (BioGRID) [PMID 33961781]; INTS3 (BioGRID) [PMID 32687490]; IPO11 (BioGRID) [PMID 32687490]; IPO4 (BioGRID) [PMID 32687490]; IPO7 (BioGRID) [PMID 26344197]; IPO9 (BioGRID) [PMID 32687490]; IQCB1 (IntAct/BioGRID) [PMID 21565611]; IQCF2 (BioGRID) [PMID 33961781]; IQGAP1 (BioGRID) [PMID 32687490, 35831314]; IRAK1 (IntAct/BioGRID) [PMID 15647277, 29568061]; IRF2BPL (BioGRID) [PMID 32687490]; IRS4 (IntAct/BioGRID) [PMID 29568061]; ISG15 (BioGRID) [PMID 16009940, 16815975, 33024031]; ISYNA1 (IntAct/BioGRID) [PMID 29568061]; ITCH (BioGRID) [PMID 32687490]; ITFG1 (BioGRID) [PMID 25437307]; ITGA4 (BioGRID) [PMID 22623428]; ITPRID2 (BioGRID) [PMID 33961781]; IVL (BioGRID) [PMID 32687490]; IVNS1ABP (BioGRID) [PMID 23825951].
HSPA8 interacts with IWS1 (BioGRID) [PMID 32687490]; JAK2 (BioGRID/HPRD) [PMID 11679576]; JCHAIN (BioGRID) [PMID 32687490]; JPT1 (BioGRID) [PMID 32687490]; JPT2 (BioGRID) [PMID 32687490]; JUN (IntAct/BioGRID) [PMID 20195357, 25609649]; JUP (BioGRID) [PMID 32687490]; KARS1 (BioGRID) [PMID 32687490]; KBTBD4 (IntAct/BioGRID) [PMID 28514442, 33417871, 33961781]; KCMF1 (IntAct/BioGRID) [PMID 29568061]; KCNA5 (BioGRID) [PMID 26232501]; KCNC4 (IntAct/BioGRID) [PMID 28514442, 33961781]; KCND2 (IntAct/BioGRID) [PMID 28514442, 33961781]; KCND3 (BioGRID) [PMID 17725712]; KCNH2 (BioGRID) [PMID 17569659, 27998983]; KCNH5 (BioGRID) [PMID 18458804]; KCNJ10 (IntAct/BioGRID) [PMID 26186194, 28514442]; KCNK3 (IntAct) [PMID 36012204]; KCNQ4 (BioGRID) [PMID 23431407]; KCNV1 (BioGRID) [PMID 33961781]; KCNV2 (IntAct/BioGRID) [PMID 28514442, 33961781]; KCTD15 (IntAct/BioGRID) [PMID 28514442, 29665387, 33961781]; KCTD9 (BioGRID) [PMID 36055981]; KDM3B (BioGRID) [PMID 32687490]; KEAP1 (BioGRID) [PMID 32687490].
HSPA8 interacts with KHDRBS1 (BioGRID) [PMID 32687490]; KHSRP (BioGRID) [PMID 32687490]; KIAA1191 (BioGRID) [PMID 26186194]; KIAA1549 (BioGRID) [PMID 17979178, 27684187, 31980649]; KIF11 (BioGRID) [PMID 32687490, 33961781]; KIF16B (BioGRID) [PMID 33961781]; KIF1B (BioGRID) [PMID 27684187, 32687490]; KIF1C (IntAct/BioGRID) [PMID 26496610]; KIF23 (BioGRID) [PMID 35831314]; KIF2C (BioGRID) [PMID 32687490]; KIF5B (BioGRID) [PMID 27684187, 32687490]; KISS1R (IntAct) [PMID 18772143]; KLC1 (BioGRID) [PMID 27684187]; KLC2 (IntAct/BioGRID) [PMID 29568061, 33961781]; KLHL10 (IntAct/BioGRID) [PMID 28514442, 33961781]; KLHL26 (BioGRID) [PMID 33961781]; KLHL33 (BioGRID) [PMID 33961781]; KLHL34 (IntAct/BioGRID) [PMID 28514442, 33961781]; KLHL36 (IntAct/BioGRID) [PMID 28514442, 33961781]; KNSTRN (BioGRID) [PMID 24718257]; KPLCE (BioGRID) [PMID 32687490]; KPNA2 (BioGRID) [PMID 32687490]; KPNA4 (IntAct/BioGRID) [PMID 30021884]; KPNA5 (IntAct) [PMID 25158218]; KPNB1 (IntAct/BioGRID) [PMID 15047060, 32687490].
HSPA8 interacts with KPRP (BioGRID) [PMID 32687490]; KRAS (BioGRID) [PMID 27684187]; KRT13 (BioGRID) [PMID 32687490]; KRT17 (BioGRID) [PMID 29859926]; KRT18 (BioGRID) [PMID 32687490]; KRT40 (BioGRID) [PMID 32687490]; KRT78 (BioGRID) [PMID 32687490, 33961781]; KRT8 (BioGRID) [PMID 33961781]; KRT80 (BioGRID) [PMID 32687490]; KTN1 (BioGRID) [PMID 32687490]; L1TD1 (IntAct) [PMID 25702638]; LALBA (BioGRID) [PMID 20618441]; LAMA3 (BioGRID) [PMID 35831314]; LAMC1 (BioGRID) [PMID 32687490]; LAMP1 (BioGRID) [PMID 32687490]; LAMP2 (IntAct/BioGRID) [PMID 23455607, 23880665, 28465257, 34436957]; LAMTOR1 (BioGRID) [PMID 34079125]; LAP3 (BioGRID) [PMID 32687490]; LARP1 (BioGRID) [PMID 27684187]; LARP7 (BioGRID) [PMID 26725010, 29845934]; LARS1 (BioGRID) [PMID 27684187, 35831314]; LASP1 (BioGRID) [PMID 32687490]; LCK (IntAct/BioGRID) [PMID 15047060, 31980649]; LCMT2 (BioGRID) [PMID 33961781]; LDHA (IntAct/BioGRID) [PMID 23523103, 32687490].
HSPA8 interacts with LDHB (BioGRID) [PMID 32687490]; LFNG (BioGRID) [PMID 33961781]; LGALS1 (BioGRID) [PMID 32687490]; LGALS12 (BioGRID) [PMID 33961781]; LGALS3 (BioGRID) [PMID 32687490]; LGALS3BP (BioGRID) [PMID 23443559, 32687490]; LGALS9 (BioGRID) [PMID 31995728]; LHPP (BioGRID) [PMID 33948363]; LIME1 (BioGRID) [PMID 33961781]; LIMK2 (BioGRID) [PMID 33961781]; LIN7C (BioGRID) [PMID 32687490]; LINC01554 (BioGRID) [PMID 30809309]; LMAN1 (BioGRID) [PMID 22337587, 32687490, 33957083]; LMNB1 (BioGRID) [PMID 26344197]; LONP1 (BioGRID) [PMID 36269765]; LOXL4 (BioGRID) [PMID 33961781]; LPCAT1 (BioGRID) [PMID 32687490]; LPGAT1 (IntAct/BioGRID) [PMID 26186194, 28514442]; LRFN4 (IntAct) [PMID 22677168]; LRP1 (BioGRID) [PMID 32687490]; LRPPRC (IntAct/BioGRID) [PMID 15047060, 26496610, 32687490]; LRRC14B (BioGRID) [PMID 33961781]; LRRC28 (IntAct/BioGRID) [PMID 26186194, 28514442, 33961781]; LRRC36 (BioGRID) [PMID 33961781]; LRRC40 (BioGRID) [PMID 33961781, 35271311].
HSPA8 interacts with LRRC47 (BioGRID) [PMID 32687490]; LRRC56 (IntAct/BioGRID) [PMID 28514442, 33961781]; LRRC59 (BioGRID) [PMID 32687490]; LRRC8E (BioGRID) [PMID 33961781]; LRRFIP1 (BioGRID) [PMID 32687490, 35831314]; LRRFIP2 (BioGRID) [PMID 27684187]; LRRK1 (IntAct/BioGRID) [PMID 24510904, 24947832]; LRRK2 (IntAct/BioGRID) [PMID 17400507, 18367605, 19826009, 23455607, 24510904, 24947832 and 3 more]; LSM12 (BioGRID) [PMID 27684187]; LTA4H (BioGRID) [PMID 32687490]; LUC7L (BioGRID) [PMID 32687490]; LUZP1 (BioGRID) [PMID 27684187]; M6PR (BioGRID) [PMID 32687490]; MACROD1 (BioGRID) [PMID 32687490]; MAD1L1 (IntAct/BioGRID) [PMID 28514442, 33961781]; MAD2L1 (BioGRID) [PMID 32687490]; MAEL (BioGRID) [PMID 36866961]; MAGEA4 (BioGRID) [PMID 32687490]; MAGED2 (IntAct/BioGRID) [PMID 29568061, 32687490]; MAGOH (BioGRID) [PMID 23084401]; MAGT1 (BioGRID) [PMID 32687490]; MAN2C1 (BioGRID) [PMID 33961781]; MAP1B (BioGRID) [PMID 32687490, 35777956]; MAP1LC3A (IntAct) [PMID 20562859]; MAP1LC3B (IntAct/BioGRID) [PMID 20562859, 29149599, 33545068].
HSPA8 interacts with MAP2K1 (IntAct/BioGRID) [PMID 17979178, 27684187]; MAP2K2 (IntAct/BioGRID) [PMID 28514442, 31980649, 33961781]; MAP2K3 (IntAct/BioGRID) [PMID 31980649]; MAP2K5 (IntAct/BioGRID) [PMID 31980649]; MAP3K1 (IntAct) [PMID 14743216]; MAP3K14 (IntAct/BioGRID) [PMID 14743216, 31980649]; MAP3K3 (IntAct) [PMID 14743216]; MAP3K5 (HPRD) [PMID 16049941]; MAP3K7 (IntAct) [PMID 14743216]; MAP3K8 (IntAct) [PMID 14743216]; MAP4 (BioGRID) [PMID 32687490, 35831314]; MAPK14 (IntAct/BioGRID) [PMID 31980649]; MAPK15 (BioGRID) [PMID 33961781]; MAPK3 (IntAct/BioGRID) [PMID 31980649]; MAPK4 (BioGRID) [PMID 33961781]; MAPK6 (IntAct/BioGRID) [PMID 26972000]; MAPK7 (IntAct/BioGRID) [PMID 31980649]; MAPK8 (IntAct/BioGRID) [PMID 21900206]; MAPK8IP2 (IntAct) [PMID 25814554]; MAPRE1 (BioGRID) [PMID 32687490]; MAPRE2 (IntAct/BioGRID) [PMID 28514442, 33961781]; MAPT (IntAct/BioGRID/HPRD) [PMID 14612456, 17954934, 18500754, 19654187, 25864199, 26269332 and 6 more]; MARCHF5 (BioGRID) [PMID 32687490, 34747980]; MARCKSL1 (BioGRID) [PMID 32687490]; MAT2A (BioGRID) [PMID 32687490].
HSPA8 interacts with MATR3 (BioGRID) [PMID 29884807]; MAU2 (BioGRID) [PMID 31010829]; MAVS (IntAct/BioGRID) [PMID 28514442, 33961781]; MAX (BIND) [PMID 12808131]; MBNL1 (BioGRID) [PMID 33961781]; MBOAT7 (BioGRID) [PMID 32687490]; MBP (HPRD) [PMID 16049941]; MCCC1 (BioGRID) [PMID 32687490]; MCCC2 (BioGRID) [PMID 27684187]; MCF2 (BioGRID) [PMID 17178836]; MCL1 (BioGRID) [PMID 19148187]; MCM2 (BioGRID) [PMID 25963833]; MCM4 (BioGRID) [PMID 27684187]; MCM5 (BioGRID) [PMID 25963833, 32687490]; MCM7 (BioGRID) [PMID 27684187]; MCMBP (BioGRID) [PMID 32687490]; MDH2 (BioGRID) [PMID 32687490]; MDM2 (IntAct/BioGRID) [PMID 20195357, 20540933, 24147044]; ME2 (BioGRID) [PMID 32687490]; MED12 (BioGRID) [PMID 27684187]; MED9 (BioGRID) [PMID 27684187]; MEF2D (BioGRID) [PMID 33961781]; MEN1 (BioGRID) [PMID 15254225]; MEPCE (BioGRID) [PMID 29845934]; METAP2 (BioGRID) [PMID 32687490].
HSPA8 interacts with METTL14 (IntAct/BioGRID) [PMID 29507755]; METTL21A (IntAct/BioGRID) [PMID 23349634, 26115316, 26186194, 28514442, 33961781]; METTL21C (BioGRID) [PMID 23349634]; METTL22 (BioGRID) [PMID 23349634]; METTL3 (IntAct/BioGRID) [PMID 29507755]; MIGA2 (IntAct/BioGRID) [PMID 28514442, 33961781]; MIS12 (BioGRID) [PMID 36269765]; MKKS (BioGRID) [PMID 18094050]; MLF1 (BioGRID) [PMID 33961781]; MLF2 (IntAct/BioGRID) [PMID 29568061]; MLH1 (IntAct/BioGRID) [PMID 25502805]; MLLT11 (IntAct/BioGRID) [PMID 29568061]; MLST8 (BioGRID) [PMID 33961781]; MME (IntAct/BioGRID) [PMID 15047060, 17342744]; MMUT (BioGRID) [PMID 32687490]; MOCS3 (BioGRID) [PMID 33961781]; MPZL1 (IntAct/BioGRID) [PMID 28514442]; MRE11 (BioGRID) [PMID 32687490]; MRPL22 (BioGRID) [PMID 32687490]; MRPL39 (BioGRID) [PMID 32687490]; MRPL4 (BioGRID) [PMID 32687490]; MRPS11 (BioGRID) [PMID 32687490]; MRPS18A (BioGRID) [PMID 32687490]; MRPS22 (BioGRID) [PMID 32687490]; MRPS23 (BioGRID) [PMID 35831314].
HSPA8 interacts with MRTFB (BioGRID) [PMID 32687490]; MSH6 (BioGRID) [PMID 32687490]; MSN (BioGRID) [PMID 32687490]; MST1R (BioGRID) [PMID 16740632]; MTA1 (IntAct) [PMID 26028330]; MTA2 (IntAct/BioGRID) [PMID 31980649, 32687490]; MTCH2 (BioGRID) [PMID 27684187, 32687490]; MTF1 (BioGRID) [PMID 28416769]; MTHFD1 (BioGRID) [PMID 27684187]; MTHFD1L (BioGRID) [PMID 32687490]; MTHFD2 (BioGRID) [PMID 32687490]; MTMR11 (BioGRID) [PMID 33961781]; MTOR (BioGRID) [PMID 32687490]; MTR (IntAct/BioGRID) [PMID 29568061]; MTUS1 (BioGRID) [PMID 32687490]; MUC5B (BioGRID) [PMID 32687490]; MUC7 (BioGRID) [PMID 32687490]; MVK (BioGRID) [PMID 32687490]; MVP (IntAct/BioGRID) [PMID 28514442]; MXRA7 (BioGRID) [PMID 32687490]; MYB (BioGRID) [PMID 23333597]; MYBBP1A (BioGRID) [PMID 32687490]; MYC (IntAct/BioGRID) [PMID 21150319, 29467282, 35013218, 36424410]; MYCN (BioGRID) [PMID 35013218]; MYDGF (BioGRID) [PMID 32687490].
HSPA8 interacts with MYG1 (BioGRID) [PMID 26344197]; MYH7B (BioGRID) [PMID 33961781]; MYH9 (BioGRID) [PMID 35831314]; MYL12A (IntAct) [PMID 15047060]; MYL6 (IntAct) [PMID 15047060]; MYLK2 (IntAct/BioGRID) [PMID 31980649]; MYO18A (BioGRID) [PMID 32687490]; MYO1C (BioGRID) [PMID 27684187, 32687490, 33961781]; MYO1D (BioGRID) [PMID 33961781]; MYO5C (BioGRID) [PMID 33961781]; MYOF (BioGRID) [PMID 27684187, 32687490]; MYZAP (BioGRID) [PMID 33961781]; NAA10 (BioGRID) [PMID 32687490]; NAA15 (BioGRID) [PMID 32687490]; NAA40 (BioGRID) [PMID 33916271]; NAA50 (BioGRID) [PMID 32687490]; NACA (BioGRID) [PMID 26344197, 32687490]; NADK2 (BioGRID) [PMID 32687490]; NAGA (BioGRID) [PMID 32687490]; NAMPT (BioGRID) [PMID 32687490]; NANOG (BioGRID) [PMID 26687479]; NAP1L4 (BioGRID) [PMID 32687490]; NAPA (IntAct/BioGRID) [PMID 28877994, 32687490, 35831314]; NAPG (IntAct/BioGRID) [PMID 28877994, 32687490]; NAPRT (BioGRID) [PMID 22863883].
HSPA8 interacts with NAT16 (BioGRID) [PMID 33961781]; NAXE (BioGRID) [PMID 26344197, 35271311]; NBR1 (BioGRID) [PMID 33545068]; NCAPD2 (BioGRID) [PMID 32687490]; NCAPD3 (IntAct) [PMID 29028794]; NCAPG (BioGRID) [PMID 32687490, 35831314]; NCAPH (BioGRID) [PMID 32687490]; NCBP1 (BioGRID) [PMID 32687490, 35831314]; NCBP3 (IntAct) [PMID 32960270]; NCCRP1 (BioGRID) [PMID 32687490]; NCF1 (IntAct) [PMID 25910212]; NCF2 (IntAct) [PMID 25910212]; NCKAP1 (BioGRID/HPRD) [PMID 9463375, 32687490, 35831314]; NCL (IntAct/BioGRID) [PMID 15047060, 32687490, 35831314]; NDN (BioGRID) [PMID 32529326]; NDRG2 (IntAct/BioGRID) [PMID 26186194, 28514442, 33961781]; NDUFA5 (BioGRID) [PMID 32687490]; NDUFA8 (BioGRID) [PMID 32687490]; NDUFS2 (BioGRID) [PMID 32687490]; NECAP2 (BioGRID) [PMID 22939629]; NEDD1 (BioGRID) [PMID 33961781]; NEDD8 (IntAct/BioGRID) [PMID 21145461, 34642328]; NEFL (HPRD) [PMID 16049941]; NEK2 (BioGRID) [PMID 29863498]; NES (BioGRID) [PMID 32687490].
HSPA8 interacts with NEXN (BioGRID) [PMID 32687490]; NF2 (HPRD) [PMID 18332868]; NFATC2 (BioGRID) [PMID 27637333]; NFKB1 (IntAct) [PMID 25609649]; NFKB2 (IntAct) [PMID 14743216]; NFKBIA (IntAct) [PMID 14743216]; NFKBIB (IntAct) [PMID 14743216]; NFKBIE (IntAct) [PMID 14743216]; NFS1 (IntAct/BioGRID) [PMID 28514442]; NFX1 (BioGRID) [PMID 31059266]; NIBAN2 (BioGRID) [PMID 32687490]; NIPBL (BioGRID) [PMID 31010829]; NLN (BioGRID) [PMID 32687490]; NLRC5 (BioGRID) [PMID 33961781]; NLRP12 (BioGRID) [PMID 17947705]; NLRX1 (IntAct/BioGRID) [PMID 28514442]; NME1 (IntAct/BioGRID) [PMID 31980649]; NME2 (BioGRID) [PMID 31980649]; NME3 (BioGRID) [PMID 32687490]; NMI (BioGRID) [PMID 25416956]; NMNAT3 (IntAct/BioGRID) [PMID 28514442, 33961781]; NMRAL1 (BioGRID) [PMID 31796584, 33961781]; NMT1 (BioGRID) [PMID 32687490]; NNMT (BioGRID) [PMID 32687490]; NOA1 (IntAct/BioGRID/HPRD) [PMID 16169070].
HSPA8 interacts with NOC3L (BioGRID) [PMID 32687490]; NOD2 (BioGRID) [PMID 33961781]; NOL9 (BioGRID) [PMID 32687490]; NONO (BioGRID) [PMID 32687490]; NOP2 (BioGRID) [PMID 32687490]; NOP58 (BioGRID) [PMID 32687490]; NOSIP (BioGRID) [PMID 32687490]; NOX5 (IntAct/BioGRID) [PMID 28514442, 33961781]; NOXO1 (BioGRID) [PMID 33961781]; NPAS1 (IntAct/BioGRID) [PMID 28514442, 33961781]; NPC1 (BioGRID) [PMID 32687490]; NPEPPS (BioGRID) [PMID 27684187, 32687490]; NPHP4 (IntAct/BioGRID) [PMID 26638075]; NPM1 (IntAct/BioGRID) [PMID 15047060, 30532072, 32687490]; NPRL2 (BioGRID) [PMID 27684187]; NR1H3 (BioGRID) [PMID 33961781]; NR1I3 (BioGRID) [PMID 33961781]; NR2C2 (BioGRID) [PMID 30463901]; NR3C1 (BioGRID) [PMID 33961781]; NR4A1 (BioGRID) [PMID 33087562]; NRAS (BioGRID) [PMID 32687490]; NRBP1 (BioGRID) [PMID 33961781]; NSDHL (BioGRID) [PMID 32687490]; NSF (BioGRID/HPRD) [PMID 16049941, 32687490]; NSRP1 (BioGRID) [PMID 35831314].
HSPA8 interacts with NSUN2 (BioGRID) [PMID 32687490]; NSUN5P1 (BioGRID) [PMID 33961781]; NSUN5P2 (BioGRID) [PMID 33961781]; NTRK1 (BioGRID) [PMID 25921289]; NUAK1 (BioGRID) [PMID 36736316]; NUCKS1 (BioGRID) [PMID 32687490, 35831314]; NUDC (BioGRID) [PMID 35831314]; NUDCD2 (BioGRID) [PMID 32665550]; NUDCD3 (BioGRID) [PMID 32687490]; NUDT1 (BioGRID) [PMID 32687490]; NUDT10 (BioGRID) [PMID 32687490]; NUMB (BioGRID) [PMID 33961781]; NUP160 (BioGRID) [PMID 32687490]; NUP205 (BioGRID) [PMID 32687490]; NUP62 (BioGRID) [PMID 32687490]; NUP93 (BioGRID) [PMID 27684187, 32687490, 35831314]; NUS1 (IntAct/BioGRID) [PMID 28514442, 33961781]; NXF1 (BioGRID) [PMID 32687490]; NXF5 (BioGRID) [PMID 26186194, 33961781]; OAS3 (BioGRID) [PMID 32687490]; OCIAD2 (BioGRID) [PMID 32687490]; OGDH (BioGRID) [PMID 32687490]; OGFR (BioGRID) [PMID 32687490]; OGT (BioGRID) [PMID 27684187, 32994395, 35831314]; OPA1 (BioGRID) [PMID 27684187, 32687490].
HSPA8 interacts with OPALIN (BioGRID) [PMID 33961781]; OPN1SW (BioGRID) [PMID 33961781]; OPTN (BioGRID) [PMID 32687490]; OSBPL10 (BioGRID) [PMID 32687490]; OSBPL7 (BioGRID) [PMID 33961781]; OTUB1 (IntAct/BioGRID) [PMID 26752685, 32687490]; OTULIN (BioGRID) [PMID 32687490]; OXCT1 (BioGRID) [PMID 32687490]; OXSR1 (BioGRID) [PMID 32687490]; P3H3 (IntAct/BioGRID) [PMID 28514442, 33961781]; P4HA1 (BioGRID) [PMID 32687490]; P4HB (BioGRID) [PMID 32687490]; PA2G4 (BioGRID) [PMID 32687490]; PABPC1 (BioGRID/HPRD) [PMID 10205060, 26344197, 27684187, 32687490, 35831314]; PABPC4 (BioGRID) [PMID 27684187, 35831314]; PABPN1 (BioGRID) [PMID 35831314]; PACSIN1 (BioGRID) [PMID 19041431]; PACSIN2 (BioGRID) [PMID 19041431]; PACSIN3 (BioGRID) [PMID 19041431, 32687490]; PAFAH1B1 (IntAct) [PMID 25910212]; PAFAH1B2 (BioGRID) [PMID 32687490]; PAGE4 (BioGRID) [PMID 32698014]; PAICS (BioGRID) [PMID 32687490]; PAIP1 (BioGRID) [PMID 32687490]; PAK1 (IntAct/BioGRID) [PMID 31980649, 32687490].
HSPA8 interacts with PAK2 (BioGRID) [PMID 35831314]; PAN2 (BioGRID) [PMID 23398456]; PANK2 (IntAct/BioGRID) [PMID 28514442]; PARD3 (BioGRID) [PMID 18685789]; PARD6B (BioGRID) [PMID 35831314]; PARP1 (BioGRID) [PMID 32687490]; PARP10 (BioGRID) [PMID 32687490]; PARP9 (BioGRID) [PMID 32687490]; PARVG (BioGRID) [PMID 32687490]; PBK (BioGRID) [PMID 35831314]; PC (BioGRID) [PMID 32687490]; PCBD1 (IntAct) [PMID 20195357]; PCBP1 (BioGRID) [PMID 32687490]; PCBP2 (BioGRID) [PMID 32687490]; PCBP4 (IntAct/BioGRID) [PMID 30021884, 33961781]; PCCA (BioGRID) [PMID 32687490]; PCDH7 (BioGRID) [PMID 36762613]; PCGF1 (IntAct) [PMID 16943429]; PCMT1 (BioGRID) [PMID 32687490]; PCNA (IntAct/BioGRID) [PMID 26030842, 27684187, 32687490]; PCNP (BioGRID) [PMID 32687490]; PDCD6IP (BioGRID) [PMID 32687490]; PDHB (BioGRID) [PMID 27684187]; PDIA3 (BioGRID) [PMID 22939629, 32687490, 35831314]; PDIA4 (BioGRID) [PMID 32687490].
HSPA8 interacts with PDLIM4 (BioGRID) [PMID 32687490]; PDLIM5 (IntAct/BioGRID) [PMID 29568061]; PDP1 (BioGRID) [PMID 32687490]; PDPK1 (IntAct/BioGRID) [PMID 28514442, 31980649, 33961781]; PDS5A (BioGRID) [PMID 31010829]; PDS5B (BioGRID) [PMID 31010829]; PELI3 (BioGRID) [PMID 33961781]; PELO (BioGRID) [PMID 27684187]; PELP1 (BioGRID) [PMID 32687490]; PFAS (BioGRID) [PMID 27684187, 32687490]; PFKFB3 (BioGRID) [PMID 32687490]; PFKL (BioGRID) [PMID 32687490, 35831314]; PFKM (BioGRID) [PMID 27684187, 32687490]; PFKP (BioGRID) [PMID 27684187, 32687490]; PFN1 (BioGRID) [PMID 32687490, 35831314]; PFN2 (BioGRID/HPRD) [PMID 9463375, 32687490, 35831314]; PGAM1 (HPRD) [PMID 16049941]; PGD (BioGRID) [PMID 32687490]; PGM1 (BioGRID) [PMID 32687490]; PGR (IntAct) [PMID 33846359]; PHB1 (IntAct/BioGRID) [PMID 15047060, 27025967]; PHC1 (IntAct/HPRD) [PMID 16169070]; PHF8 (BioGRID) [PMID 27183383]; PHGDH (IntAct/BioGRID) [PMID 27684187, 28877994, 32687490, 32783943]; PHLDA3 (BioGRID) [PMID 33961781].
HSPA8 interacts with PHLDB2 (BioGRID) [PMID 32687490, 33961781]; PHLPP1 (BioGRID) [PMID 33397691]; PIAS1 (BioGRID) [PMID 34537242, 35271311]; PIERCE1 (IntAct/BioGRID) [PMID 28514442]; PIGQ (BioGRID) [PMID 33961781]; PIH1D1 (BioGRID) [PMID 28515276]; PIK3C2A (BioGRID) [PMID 27684187, 32687490]; PIK3R1 (IntAct/BioGRID) [PMID 29568061]; PIK3R2 (BioGRID) [PMID 19380743]; PIK3R6 (BioGRID) [PMID 33961781]; PINK1 (BioGRID) [PMID 31300519]; PIP4P1 (BioGRID) [PMID 32687490]; PIR (BioGRID) [PMID 32687490]; PITPNB (BioGRID) [PMID 32687490]; PITX2 (IntAct) [PMID 25910212]; PKHD1 (BioGRID) [PMID 18685789]; PKM (BioGRID) [PMID 32687490]; PLAA (BioGRID) [PMID 32687490]; PLBD2 (BioGRID) [PMID 32687490]; PLD2 (BioGRID) [PMID 33961781]; PLEKHA4 (BioGRID) [PMID 31091453]; PLEKHA7 (IntAct) [PMID 28877994]; PLEKHG7 (BioGRID) [PMID 33961781]; PLOD1 (BioGRID) [PMID 32687490]; PLRG1 (IntAct/BioGRID) [PMID 20176811, 32687490, 35831314].
HSPA8 interacts with PLS3 (BioGRID) [PMID 35831314]; PLXNB2 (BioGRID) [PMID 32687490]; PML (BioGRID) [PMID 30532072, 34795231]; PMM2 (BioGRID) [PMID 32687490]; PNN (BioGRID) [PMID 32687490]; PNPLA5 (IntAct/BioGRID) [PMID 28514442, 33961781]; PNPLA7 (BioGRID) [PMID 33961781]; POC1A (IntAct/BioGRID) [PMID 26186194, 28514442]; PODXL (BioGRID) [PMID 32687490]; POLD1 (BioGRID) [PMID 27684187]; POLDIP3 (BioGRID) [PMID 32687490]; POLE (IntAct/BioGRID) [PMID 28514442]; POLE4 (BioGRID) [PMID 33961781]; POLR1C (BioGRID) [PMID 32687490]; POLR2A (BioGRID) [PMID 35831314]; POLR2B (IntAct/BioGRID) [PMID 29568061]; POLR2E (BioGRID) [PMID 27684187]; POLR2M (BioGRID) [PMID 33961781]; POLR3D (BioGRID) [PMID 12391170]; POU2F1 (BioGRID) [PMID 22939629, 33961781]; POU5F1 (BioGRID) [PMID 26687479]; PPA1 (BioGRID) [PMID 32687490, 35831314]; PPARG (BioGRID) [PMID 30699358]; PPEF1 (IntAct/BioGRID) [PMID 28514442]; PPIA (HPRD) [PMID 16049941].
HSPA8 interacts with PPIB (BioGRID) [PMID 32687490]; PPID (IntAct/BioGRID/HPRD) [PMID 15497503, 21146485]; PPIE (BioGRID) [PMID 27684187]; PPIF (BioGRID) [PMID 32687490]; PPM1G (BioGRID) [PMID 32687490]; PPM1M (BioGRID) [PMID 33961781]; PPME1 (BioGRID) [PMID 26499835, 32687490]; PPP1CA (BioGRID) [PMID 9269769, 17683050, 35831314]; PPP1CC (IntAct/BioGRID) [PMID 17683050, 21382349]; PPP1R12A (BioGRID) [PMID 27684187]; PPP1R12B (BioGRID) [PMID 9269769]; PPP1R13L (BioGRID) [PMID 33961781]; PPP1R15A (IntAct/BioGRID) [PMID 12724406, 29109149]; PPP1R8 (IntAct/BioGRID) [PMID 28514442, 33961781]; PPP2CA (BioGRID) [PMID 27684187]; PPP2CB (BioGRID) [PMID 32687490]; PPP2R1A (BioGRID) [PMID 18172692, 32687490]; PPP2R1B (BioGRID) [PMID 32687490]; PPP2R2A (BioGRID) [PMID 27684187, 32687490, 35831314]; PPP2R2B (IntAct) [PMID 19156129]; PPP2R5B (BioGRID) [PMID 32687490]; PPP5C (IntAct/BioGRID) [PMID 21360678]; PPP6C (IntAct/BioGRID) [PMID 27684187, 29568061]; PPP6R1 (IntAct/BioGRID) [PMID 29568061]; PPP6R3 (IntAct/BioGRID) [PMID 29568061, 35831314].
HSPA8 interacts with PPT1 (BioGRID) [PMID 26217791]; PRAF2 (BioGRID) [PMID 32687490]; PRAMEF12 (BioGRID) [PMID 33961781]; PRDM14 (BioGRID) [PMID 29178343]; PRDX1 (BioGRID) [PMID 27684187]; PRDX2 (BioGRID) [PMID 32687490]; PRDX3 (BioGRID) [PMID 35831314]; PRDX4 (BioGRID) [PMID 32687490]; PRDX6 (BioGRID) [PMID 25864199, 32687490]; PRKAA1 (BioGRID) [PMID 32687490]; PRKAB2 (IntAct) [PMID 24625528]; PRKACA (BioGRID) [PMID 35831314]; PRKACG (IntAct/BioGRID) [PMID 28514442, 33961781]; PRKAG1 (IntAct/BioGRID) [PMID 29568061, 32687490]; PRKAG3 (BioGRID) [PMID 33961781]; PRKAR1A (IntAct/BioGRID) [PMID 31980649, 35831314]; PRKCA (BioGRID) [PMID 32687490, 35831314]; PRKCE (IntAct/BioGRID) [PMID 31980649]; PRKCG (IntAct/BioGRID) [PMID 31980649]; PRKCI (IntAct/BioGRID) [PMID 31980649, 35831314]; PRKCZ (IntAct/BioGRID) [PMID 31980649]; PRKDC (BioGRID) [PMID 22939629, 27684187, 32687490, 35831314]; PRKN (IntAct/BioGRID) [PMID 12150907, 14532270, 24244333, 32814053, 32929329, 35256949 and 2 more]; PRKRA (BioGRID) [PMID 32687490]; PRMT1 (BioGRID) [PMID 34728620].
HSPA8 interacts with PRMT5 (BioGRID) [PMID 25864199, 35831314]; PRODH (IntAct/BioGRID) [PMID 28514442, 33961781]; PROP1 (IntAct) [PMID 23732115]; PRPF19 (IntAct/BioGRID) [PMID 20176811, 27684187, 35831314]; PRPF4 (BioGRID) [PMID 35831314]; PRPF6 (BioGRID) [PMID 32687490]; PRPF8 (BioGRID) [PMID 27684187, 28515276]; PRRC1 (BioGRID) [PMID 33961781]; PRRC2A (BioGRID) [PMID 27684187]; PRRC2B (BioGRID) [PMID 32687490]; PRRC2C (IntAct/BioGRID) [PMID 29568061, 35831314]; PSAP (BioGRID) [PMID 32687490]; PSEN1 (IntAct/BioGRID) [PMID 25959826]; PSIP1 (IntAct/BioGRID) [PMID 30021884]; PSMA1 (BioGRID) [PMID 27684187, 32687490]; PSMA2 (BioGRID) [PMID 19193609]; PSMA3 (BioGRID) [PMID 22079093, 30009671, 32687490]; PSMA4 (BioGRID) [PMID 32687490]; PSMA5 (BioGRID) [PMID 32687490]; PSMA6 (BioGRID) [PMID 32687490]; PSMA7 (BioGRID) [PMID 32687490, 35831314]; PSMB2 (BioGRID) [PMID 32687490, 32723828]; PSMB4 (BioGRID) [PMID 32687490]; PSMB5 (BioGRID) [PMID 32687490]; PSMB6 (BioGRID) [PMID 32687490].
HSPA8 interacts with PSMC1 (BioGRID) [PMID 32687490]; PSMC4 (BioGRID) [PMID 27684187]; PSMC5 (BioGRID) [PMID 27684187, 32687490]; PSMC6 (BioGRID) [PMID 32687490]; PSMD1 (BioGRID) [PMID 35831314]; PSMD10 (BioGRID) [PMID 35831314]; PSMD11 (BioGRID) [PMID 27684187, 32687490, 35831314]; PSMD13 (BioGRID) [PMID 32687490]; PSMD14 (BioGRID) [PMID 30745168, 32687490, 35530310]; PSMD2 (BioGRID) [PMID 32687490, 35831314]; PSMD3 (BioGRID) [PMID 35831314]; PSMD4 (BioGRID) [PMID 27684187, 32687490]; PSMD6 (IntAct/BioGRID) [PMID 29568061, 32687490, 35831314]; PSME1 (BioGRID) [PMID 35831314]; PSME2 (BioGRID) [PMID 32687490]; PSME3 (BioGRID) [PMID 32687490]; PSMF1 (BioGRID) [PMID 32687490]; PSPC1 (BioGRID) [PMID 32687490]; PTCHD1 (IntAct) [PMID 36769003]; PTEN (BioGRID) [PMID 21532586, 26561776]; PTGIR (IntAct/BioGRID) [PMID 28514442]; PTGR1 (BioGRID) [PMID 32687490]; PTH2R (BioGRID) [PMID 33961781]; PTK6 (IntAct/BioGRID) [PMID 31980649]; PTMA (BioGRID) [PMID 30719818].
HSPA8 interacts with PTPN11 (BioGRID) [PMID 32687490]; PTPN12 (IntAct/BioGRID) [PMID 31980649]; PTPN18 (BioGRID) [PMID 33961781]; PTPN2 (BioGRID) [PMID 32687490]; PTPRF (BioGRID) [PMID 25458010]; PUF60 (BioGRID) [PMID 32687490]; PUM1 (BioGRID) [PMID 33961781]; PUS7 (BioGRID) [PMID 32687490]; PXN (BIND/IntAct/BioGRID) [PMID 15163412, 31980649]; PYCR1 (BioGRID) [PMID 32687490]; PYGB (BioGRID) [PMID 32687490]; PYGL (BioGRID) [PMID 32687490]; QARS1 (BioGRID) [PMID 27684187, 32687490, 35831314]; QKI (BioGRID) [PMID 32687490, 33961781]; QRICH1 (IntAct/BioGRID) [PMID 28514442, 33961781]; QTRT1 (BioGRID) [PMID 33961781]; QTRT2 (BioGRID) [PMID 32687490]; RAB10 (BioGRID) [PMID 32687490]; RAB13 (BioGRID) [PMID 32687490]; RAB1A (BioGRID) [PMID 32687490, 35831314]; RAB1B (BioGRID) [PMID 32687490]; RAB29 (IntAct) [PMID 24510904]; RAB5B (BioGRID) [PMID 32687490]; RAB6B (BioGRID) [PMID 32687490]; RAB7A (BioGRID) [PMID 31536960, 32687490].